Disease: autosomal dominant cerebral arteriopathy with subcortical infarcts and leukoencephalopathy 1
Species: Xenopus laevis
Database: Alliance of Genome Resources disease annotations
Description: A CADASIL characterized by migraine, strokes, and white matter lesions that has material basis in heterozygous mutation in the NOTCH3 gene on chromosome 19p13.
Identifier: DOID:0111035
Synonyms: autosomal dominant cerebral arteriopathy with subcortical infarcts and leukoencephalopathy type 1; CADASIL 1; CADASIL1; cerebral arteriopathy with subcortical infarcts and leukoencephalopathy 1; hereditary dementia, multi-infarct type
Parent terms: is a autosomal dominant disease; is a CADASIL
Evidence codes: IEA electronic annotation

Associated genes (2):
- notch3.L (notch 3 L homeolog): implicated via orthology, IEA based on NOTCH3 (Hsa)
- notch3.S (notch 3 S homeolog): implicated via orthology, IEA based on NOTCH3 (Hsa)
